# negative regulation of mesodermal cell fate specification

Organism: Danio rerio
Source: Gene Ontology annotations
Aspect: biological process
Evidence codes: IGI genetic interaction

Any process that stops, prevents, or reduces the frequency, rate or extent of mesoderm cell fate specification.

Genes annotated directly (1):
- klf2a (KLF transcription factor 2a): acts upstream of or within, IGI with ZFIN:ZDB-MRPHLNO-100610-8, ZFIN:ZDB-MRPHLNO-140217-1 PMID:24211655

Further genes annotated to more specific terms (1):
vsx1

Identifier: GO:0042662
Synonyms: down regulation of mesodermal cell fate specification; down-regulation of mesodermal cell fate specification; downregulation of mesodermal cell fate specification; suppression of mesodermal cell fate
Parent terms: is a negative regulation of cell fate specification; is a regulation of mesodermal cell fate specification; is a negative regulation of mesodermal cell differentiation
Regulates: negatively regulates mesodermal cell fate specification
Child terms with annotated genes: negative regulation of axial mesodermal cell fate specification (1)
